Organism: Homo sapiens
Source: DGIdb

Targets (4):
- CYP2C19 (cytochrome P450 family 2 subfamily C member 19): DTC
- CYP2D6 (cytochrome P450 family 2 subfamily D member 6 (gene/pseudogene)): DTC
- CYP3A4 (cytochrome P450 family 3 subfamily A member 4): DTC
- CYP2C9 (cytochrome P450 family 2 subfamily C member 9): DTC

Compound: SJ000111093
